Organism: Homo sapiens
Source: Harmonizome dataset CCLE Cell Line Gene CNV Profiles
Set type: cell line
Association: gene-cell line associations by copy number variation of gene across cell lines
Measurement: copy number variation by microarray

High copy number (25):
- MAPT (microtubule associated protein tau)
- TMEM132C (transmembrane protein 132C)
- TRMT9B (tRNA methyltransferase 9B (putative))
- MIR4274 (microRNA 4274)
- NKAIN2 (sodium/potassium transporting ATPase interacting 2)
- GALNTL6 (polypeptide N-acetylgalactosaminyltransferase like 6)
- FAM74A1 (family with sequence similarity 74 member A1)
- SPATA31A1 (SPATA31 subfamily A member 1)
- PATJ (PATJ crumbs cell polarity complex component)
- SORCS2 (sortilin related VPS10 domain containing receptor 2)
- QRFPR (pyroglutamylated RFamide peptide receptor)
- MAGI2 (membrane associated guanylate kinase, WW and PDZ domain containing 2)
- FAM30A (family with sequence similarity 30 member A)
- TRIM64 (tripartite motif containing 64)
- H2BW2 (H2B.W histone 2)
- H2BW1 (H2B.W histone 1)
- MYOM2 (myomesin 2)
- CSGALNACT1 (chondroitin sulfate N-acetylgalactosaminyltransferase 1)
- MIR4273 (microRNA 4273)
- LINC00960 (long independently transcribed non-coding RNA 960)
- FRG2C (FSHD region gene 2 family member C)
- MIR1324 (microRNA 1324)
- FAM86DP (family with sequence similarity 86 member D, pseudogene)
- UGT2B28 (UDP glucuronosyltransferase family 2 member B28)
- CWF19L2 (CWF19 like cell cycle control factor 2)

Low copy number (840):
SHLD2, CHAT, ZCCHC24, MAMDC2, ATG10, SLC38A10, ALDH1L1-AS1, LOC729737, MIR548AE2, KLHL30, ALDH1L1-AS2, SLC41A3, MIR548I1, ALDH1L1, FAM86JP, ALG1L1P, ROPN1B, ANKRD36B, MGAM, TMEM26, RTKN2, CLDN14, ADO, EGR2, MRLN,
ACOT2, CABCOCO1, CDK1, LINC01553, NRBF2, LOC100506990, SLC8A1, PTEN, ANXA2P3, STK17A, DLG5-AS1, VDAC2, COMTD1, SAMD8, RPS24, POLR3A, ADAMTSL3, MYOZ1, DNAJC9, MRPS16, OIT3, PLA2G12B, P4HA1, ECD, NUDT13,
FAM149B1, SIRT1, HERC4, DNAJC12, PBLD, HNRNPH3, ATOH7, SUPV3L1, SRGN, VPS26A, MBL1P, PLAC9, TMEM254, DUSP13B, LINC00856, NEUROG3, FAM241B, TACR2, SNORD98, CCAR1, SH3TC1, DDX21, RHOBTB1, DNAJC9-AS1, KIFBP,
MIR4676, SYNPO2L, MSS51, USP54, SFTPA2, DNA2, SLC25A16, DDX50, C10orf55, PLAU, HK1, ZNF503-AS1, DUSP29, PPIF, MTAP, REEP3, TYSND1, SAR1A, MACROH2A2, TET1, AGAP5, ZSWIM8-AS1, NDST2, DYDC2, DYDC1,
AIFM2, PAEP, LINC01502, OBP2A, LCN1, CFAP70, LCN9, SOHLH1, DNAJB12, DDIT4, C9orf163, ENTR1, SEC16A, INPP5E, PMPCA, TMEM250, MYPN, ZNF503, ZNF503-AS2, LOC642361, DLG5, NPFFR1, MCU, LOC390705, ZWINT,
UBAC1, MYMK, SLC16A9, CAMK2G, PRXL2A, SFTPD, GLT6D1, POFUT4, CHCHD1, ZSWIM8, PCBD1, SGPL1, MICU1, ANAPC16, ANXA7, PPP3CB, UNC5B-AS1, RUFY2, SLC29A3, ARID5B, VSIR, FAM163B, LCNL1, LCN12, DPP7,
CLIC3, PTGDS, PAXX, C8G, LOC100128593, DIPK1B, SNHG7, SNORA17A, SNORA17B, LCN15, LCN10, LCN6, LCN8, TMEM141, CCDC183-AS1, CCDC183, PHYHIPL, PPA1, PRF1, NODAL, EIF4EBP2, BRD3OS, CAMSAP1, KCNT1, SNORD36A,
MED22, SNORD36C, SLC2A6, SNORD36B, SURF2, SURF4, RPL7A, STKLD1, SURF6, SURF1, SNORD24, CACFD1, REXO4, ADAMTS13, DKK1, GTF3C4, TTF1, ASAH2B, MIR4674, GBGT1, OBP2B, CCDC6, EGFL7, MIR126, AGPAT2,
JMJD1C-AS1, MIR3689D2, MIR3689A, FCN2, MIR3689E, FCN1, MIR3689F, MIR3689D1, MIR3689B, MIR3689C, MTRNR2L5, TSPAN14, PPP1R26-AS1, AP3M1, PARGP1, MIR5009, MBL2, FAM133CP, CISD1, SEC24C, BMS1P4, GLUD1P3, MIR3924, PSAP, TRAF2,
ZMYND19, PHPT1, AJM1, RABL6, MAMDC4, EDF1, MIR4479, MIR4292, FBXW5, LINC00857, LOC401557, GRIN1, LRRC26, MIR3621, LINC02908, SAPCD2, NPDC1, UAP1L1, FUT7, ENTPD2, MAN1B1, ABCA2, MAN1B1-DT, NCOA4, PALD1,
TSPAN15, CXCL12, PRKG1-AS1, BARHL1, DDX31, HKDC1, RALGDS, MED27, ZMIZ1-AS1, DPH7, LINC00842, MARCHF5, MARK2P9, CHST3, ZFAND4, PPP1R26, MIR602, EHMT1, ASCC1, SPOCK2, MAPK8, MSMB, AGAP7P, MIR4294, LRRC18,
RPL13AP5, PGBD3, SLC18A3, DRGX, C10orf71, TBATA, TFAM, NRARP, NELFB, SLC34A3, CYSRT1, CIMIP2A, RNF224, SSNA1, STPG3-AS1, ANAPC2, NDOR1, TMEM203, RNF208, STPG3, TPRN, TUBB4B, PLPP7, MIR1296, QRFP,
SNORD62B, SNORD62A, PRRC2B, UCK1, POMT1, TMEM273, FAM170B, VSTM4, ADAMTSL2, ARRDC1, TMEM254-AS1, ARRDC1-AS1, OR13A1, ZNF22-AS1, DEPP1, ZNF22, RSU1P2, MIR3156-1, ANKRD30BP3, KAT6B, VCL, A1CF, RNU6ATAC, FAM13C, CFAP77,
SPACA9, SETX, GTF3C5, CELP, NACC2, ODF2, CERCAM, BTAF1, NUDT9P1, TNKS2, FGFBP3, PPP1R3C, CPEB3, MRPL41, DAZL, OXNAD1, DPH3, SLC25A25-AS1, PTGES2, PTGES2-DT, BBLN, MRPS2, PIERCE1, MIR4669, FOXD4L3,
OR1J2, OR1N2, OR1L8, OR1J4, OR1N1, OR1J1, OR1L4, OR1L3, OR1L1, ZNG1E, ERCC6, UBE2D1, TRUB2, SLC27A4, COQ4, GOLGA2, SWI5, URM1, MIR219B, MIR219A2, AIF1L, IPMK, FAM170B-AS1, LDLRAP1, DBH,
RASSF4, FAM78A, ZNF365, OLFM1, MIR600HG, MIR600, GPR21, STRBP, CRB2, MIR601, LHX2, ENTPD8, NOXA1, NSMF, ZBTB6, ZBTB26, SNORD90, NDUFA8, MORN5, PCGF5, PARG, NTNG2, GFI1B, MAT1A, HECTD2,
GAPVD1, MIR3714, PLCL2, RPP30, OR4F5, NAIF1, SLC25A25, GLE1, EEIG1, DPM2, PIP5KL1, ANKRD1, LOC729732, OR1K1, OR5C1, OR1L6, OR1B1, OR1Q1, TSC1, LHX6, WDFY4, LOC441666, TMEM72, CIZ1, MIR199B,
MIR3154, FIBCD1, ST6GALNAC4, ST6GALNAC6, PTGS1, MRRF, RBM18, STOX1, SARDH, IFIT5, SH2D4B, MIR563, MIR346, RXRA, BRD3, ZNF239, ZNF32-AS2, ZNF32, ZNF485, ZNF32-AS1, ZNF32-AS3, ZNF487, OGDHL, C10orf53, WDR5,
ZNF33B, BMS1, CSGALNACT2, ZER1, PDCL, RC3H2, ABO, AK8, MACO1, CEL, FGD5-AS1, MRPS25, LINC00502, RABEPK, HSPA5, LOC100130539, SYT15, GPRIN2, RPL35, WDR38, ETS1, ARPC5L, GOLGA1, ADGRD2, NR5A1,
C9orf78, LINC00858, GHITM, GPR15LG, NUTM2A, LRIT1, LRIT2, CDHR1, LINC00999, LINC02907, OLFML2A, DNM1, NUP214, LINC00865, KIF20B, FLJ37201, UNC5B, MIR3960, CDK9, MIR2861, FPGS, CFAP157, PTRH1, STXBP1, MIR3911,
SH2D3C, TTC16, TOR2A, MIR4672, AK1, MAN1C1, MIR107, WAPL, CARD9, DNLZ, MIR5100, MIR4270, FXYD4, NRON, LINC00839, LINC00619, HNRNPA3P1, LINC00841, C10orf105, SLC16A12, ZNF37BP, LOC100129034, LOC100506100, ZDHHC12, SH3GLB2,
PKN3, DOLK, TBC1D13, ENDOG, LRRC8A, SPOUT1, PHYHD1, MIR4478, MIR4673, METTL6, SH3BP5-AS1, COL6A4P1, CAPN7, EOMES, LINC00692, OXSM, NR2C2, HECTD2-AS1, TIMP4, ZBTB43, ANKRD28, ZBTB34, ANGPTL2, NGLY1, LCN2,
MEGF9, CDK5RAP2, SGO1-AS1, SGO1, PP2D1, SEPTIN7P9, PNPLA7, ASB6, PTGES, NTMT1, TOR1A, TOR1B, MIR181A2, MIR181B2, MIR181A2HG, AMBP, ALOX5, VENTXP7, ENG, RPL12, ZNF79, SNORA65, PANK1, CCSER2, COLQ,
IFIT1B, IFIT1, SATB1, ATP6V1G1, TMEM268, HACL1, DKFZP434A062, GPSM1, LINC00963, KIF12, MIR455, C9orf50, RABGAP1, SUSD5, COL13A1, DYNC2I2, SPTAN1, GGTA1P, SET, LINC02913, IER5L, KYAT1, NUP188, HTR7, LRRC3B,
EAF1, AZI2, CMC1, ANKRD20A5P, NR1D2, LINC00691, MIR4442, TOP2B, RBSN, FGD5, EXOSC2, MAPKAP1, LOC100288842, PSMD5, RAB5A, LRRC37A5P, GNG10, MIR4668, UGCG, SUSD1, SHOC1, RGR, SCAI, BICC1, RAPGEF1,
SNAPC4, MIR128-2, IDE, SLC2A8, LRSAM1, TAMM41, IFIT3, MIR3156-2, MIR4791, KLF4, OPN4, NAPG, NEK6, PDCD6IP, GRID1-AS1, VAPA, BTD, HNRNPF, UBP1, TNFSF15, POLE3, HDHD3, ALAD, BSPRY, C9orf43,
GPR107, TMEM72-AS1, MKRN2OS, LRRC20, NIBAN2, TSEN2, TMPPE, MIR885, FBXL2, CRAT, GPD1L, GRIP2, CCDC174, MIGA2, DOLPP1, SLC46A2, PPP6C, EPM2AIP1, CXADRP3, SH3BP5, CYP4F35P, NCS1, CIDEA, THRB-AS1, MIR4792,
LHX3, DCLK3, RPL32, SNORA7A, LOC100272217, TMEM40, RFTN1, CHMP1B, PRDM12, PSMB7, OR13C4, OR13F1, HSD17B7P2, CEP76, FBXW2, NR6A1, EFHB, PTPN2, CUTALP, LOC339862, PSMG2, TXNDC2, PRRX2, PBX3, ASS1,
FAM25A, POTEC, TWSG1, RALBP1, AFG3L2, LOC100288974, TUBB6, GLUD1, GARNL3, NDUFV2, TNFSF8, IFIT2, TYMS, CLUL1, TYMSOS, CETN1, ADCYAP1, PHF19, RAD23B, LOC100505478, C5, MKRN2, XPC, LSM3, SLC31A2,
FKBP15, PRPF4, RNF183, CDC26, RGS3, WDR31, BRK1, FANCD2OS, LOC401052, CIDECP1, EMC3, FANCD2, ARPC4, TADA3, CIDEC, PRRT3, PRRT3-AS1, CRELD1, JAGN1, BRPF1, OGG1, IL17RE, CAMK1, CPNE9, RAB12,
VHL, TTLL11, GHRLOS, GHRL, LINC00852, CRTAP, CMTM6, DYNC1LI1, LINC00470, PTPA, ZNF860, FAM194C, HDAC11, MIR4526, TRANK1, OR13D1, LOC286367, OR13C9, CHCHD4, NEK10, RALGPS1, MPPE1, NKIRAS1, RPL15, KAT2B,
OR13C3, OR13C8, USP14, THOC1, OR2K2, SEH1L, LINC00474, MIR147A, MMRN2, ADIRF, SNCG, TOR4A, PPP4R1, PRELID3A, BRINP1, CCR4, SPIRE1, ANXA11, SMC2, TRAF1, MIR5190, YES1, NDC80, USP20, TRIM32,
METTL4, CNTRL, CMTM8, LDLRAD4-AS1, CAV3, LINC00840, QSOX2, SNORA70C, SLC31A1, FAM225A, RPUSD3, IL17RC, MTMR14, LINC00606, SEC13, CNOT10, GSN, LHFPL4, RNF20, PPP3R2, STT3B, SLC4A7, ADK, ACTL7A, ACTL7B,
TMEM245, MIR32, FRRS1L, ABITRAM, TLR4, APRG1, LOC100192426, NUP210, ZNF618, NUTM2D, NIPSNAP3A, NIPSNAP3B, FGD5P1, CAND2, FUBP3

Gene list: SKMEL24
disease: malignant melanoma (Cell Line Ontology, CLO_0009042)
